# depolarization

Organism: Homo sapiens
Source: Harmonizome dataset GeneRIF Biological Term Annotations
Set type: biological term
Association: gene-biological term associations from literature-supported statements describing functions of genes
Measurement: association by literature curation

Genes (68):
ABCB1, ADRA2B, APOL1, APP, ARL2, BAK1, BAX, BID, BIK, BTG2, CACNA1C, CACNA1D, CASP12, CASP3, CASP9, CAV3, CDK2, CHPF, CHRM3, CLCN1, CR2, DIABLO, DPP10, ENTPD1, ESR2,
F2, GIP, GLRA1, GSK3B, GZMB, HAX1, KCNA1, KCNA2, KCNA3, KCNE1, KCNH2, KCNJ18, KCNJ2, KCNJ5, KCNK1, KCNK3, LPL, LRRK2, LTF, MAPK14, NOS1AP, NRG1, OMA1, P2RX7, PDZD2,
PINK1, PLAT, PRKN, RB1, RYR2, SCN1A, SCN4B, SCN5A, SLC6A2, SNCA, SOD1, TP53, TP53AIP1, TRPC5, TRPC6, TRPM2, TRPM4, UCN2
